GO term: bis(5'-nucleosyl)-tetraphosphatase (asymmetrical) activity
Species: Drosophila melanogaster
Database: Gene Ontology annotations
Description: Catalysis of the reaction: P(1),P(4)-bis(5'-nucleosyl)tetraphosphate + H2O = NTP + NMP. Acts on bis(5'-guanosyl)-, bis(5'-xanthosyl)-, bis(5'-adenosyl)- and bis(5'-uridyl)-tetraphosphate.
Identifier: GO:0004081
Parent terms: is a bis(5'-nucleosyl)-tetraphosphatase activity
Aspect: molecular function
Evidence codes: IBA biological aspect of ancestor; ISS sequence or structural similarity

Genes annotated directly (1):
- Datp (Diadenosine tetraphosphatase): enables, ISS; IBA
